Organism: Arabidopsis thaliana
Source: miEAA, miRBase Seed family mature

microRNAs (1):
ath-miR858b

microRNA set: UCGUUGU
